Organism: Gallus gallus
Source: Gene Ontology annotations
Aspect: cellular component
Evidence codes: IEA electronic annotation

Genes annotated directly (2):
- A0A8V0XF68: part of, IEA
- HTRA2 (HtrA serine peptidase 2): part of, IEA

Further genes annotated to more specific terms (5):
- SEC11A (SEC11 homolog A, signal peptidase complex subunit)
- SEC11C (SEC11 homolog C, signal peptidase complex subunit)
- A0A8V1A741
- IMMP2L (inner mitochondrial membrane peptidase subunit 2)
- SPCS3 (signal peptidase complex subunit 3)

GO term: serine-type endopeptidase complex
A protein complex which is capable of serine-type endopeptidase activity.
Identifier: GO:1905370
Parent terms: is a serine-type peptidase complex; is a endopeptidase complex
Child terms with annotated genes: signal peptidase complex (4); mitochondrial inner membrane peptidase complex (2)
